microRNA set: GO0060707 trophoblast giant cell differentiation
Species: Rattus norvegicus
Database: miEAA, miRWalk GO mature

microRNAs (1):
- rno-miR-494-3p
